Human papillomavirus type 63 hypothetical protein
Homo sapiens, Enrichr library Virus-Host PPI P-HIPSTer 2020

Set type: human proteins that interact, or are predicted to interact, with a virus or viral protein
Resource: http://phipster.org/

Genes (54):
APP, ARHGEF4, ATM, BRCA1, CD8A, CDK2, CSNK2A1, CTNNB1, DIAPH1, EGFR, ELAVL1, ESR1, EVL, EZR, FASLG, FN1, GRB2, GSK3B, HSP90AA1, ITGA4, LRRK2, MSN, NPM1, PFAS, RAD23B,
RB1, RBL1, RBL2, SFN, SIAH1, SIRT1, SQSTM1, SRC, SRPK2, STAT1, STAT3, SUMO1, SUMO2, TAP2, TERF2, TK1, TRIB3, TRIM28, UBC, UBD, VARS1, VCAM1, VCP, YWHAB, YWHAE,
YWHAG, YWHAH, YWHAQ, YWHAZ
